Organism: Homo sapiens
Source: Harmonizome dataset PFOCR Pathway Figure Associations 2024
Set type: pathway
Association: protein-pathway associations extracted from figures in published literature
Measurement: association by literature curation

Genes (8):
CDH1, CTNNB1, DGKD, EGFR, GSK3B, MTCP1, PTEN, SET

Set: PMC2219351__F1
Gluten affects epithelial differentiation-associated genes in small intestinal mucosa of coeliac patients (Pathway Figure Optical Character Recognition, )
Study: PMC2219351
Link: https://pfocr.wikipathways.org/figures/PMC2219351__F1.html
